microRNA set: C15orf32
Species: Homo sapiens
Database: miEAA, miRTarBase mature

microRNAs (1):
- hsa-miR-335-5p
